Organism: Homo sapiens
Source: MSigDB 2026.2.Hs, GO molecular function

Members (10):
GSS GSTM1 GSTM2 GSTM3 GSTM4 LANCL1 MGST2 MMACHC PTGES PTGES2

Set: GOMF_GLUTATHIONE_BINDING
glutathione binding
Exact source: GO:0043295
